# unfolded protein binding

Organism: Mus musculus
Source: miEAA, miRPathDB GO Molecular function mature

microRNAs (4):
mmu-miR-33-5p mmu-miR-222-3p mmu-miR-206-3p mmu-miR-1a-3p
